intrinsic apoptotic signaling pathway in response to nitrosative stress (GO:1990442)
Mus musculus, miEAA, GO Annotations indirect mature

microRNAs (1):
- mmu-miR-205-5p
